GO term: DNA topological change
Species: Homo sapiens
Database: Gene Ontology annotations
Description: The process in which a transformation is induced in the topological structure of a double-stranded DNA helix, resulting in a change in linking number.
Identifier: GO:0006265
Parent terms: is a DNA metabolic process; is a DNA conformation change
Aspect: biological process
Evidence codes: IBA biological aspect of ancestor; IDA direct assay; IEA electronic annotation; IMP mutant phenotype; ISS sequence or structural similarity; NAS non-traceable author statement

Genes annotated directly (10):
- TOP2B (DNA topoisomerase II beta): involved in, IDA PMID:10684600; IEA
- ERCC3 (ERCC excision repair 3, TFIIH core complex helicase subunit): involved in, IMP PMID:8663148
- TOP3B (DNA topoisomerase III beta): involved in, NAS PMID:23912945; IEA; IBA
- TOP1MT (DNA topoisomerase I mitochondrial): involved in, IEA; IBA
- TOP2A (DNA topoisomerase II alpha): involved in, IDA PMID:22323612; IEA
- HMGB2 (high mobility group box 2): involved in, ISS
- HMGB1 (high mobility group box 1): involved in, ISS
- TOP1 (DNA topoisomerase I): involved in, IDA PMID:14594810; IMP PMID:14654701; IMP PMID:8567649; IMP PMID:8631793; 4 more
- TDRD3 (tudor domain containing 3): involved in, NAS PMID:23912945
- TOP3A (DNA topoisomerase III alpha): involved in, IDA PMID:20445207; IEA; IBA

Complexes and other annotated entities (1):
- TDRD3-TOP3B type IA topoisomerase complex: involved in, NAS PMID:23912945
